thioglucosidase complex
Arabidopsis thaliana, Gene Ontology annotations

A large (200-800 kDa) multiprotein complex formed by 70-kDa and 5-kDa myrosinases, myrosinase- binding proteins (MBPs), MBP-related proteins and myrosinase-associated proteins. The complex has been identified in Brassica napus seeds.

Identifier: GO:0010169
Synonyms: myrosinase complex
Parent terms: is a intracellular protein-containing complex; is a catalytic complex
Aspect: cellular component
Evidence codes: ISS sequence or structural similarity

Genes annotated directly (1):
- MBP2 (myrosinase-binding protein 2): part of, ISS PMID:10682349
